GO term: RNAi effector complex
Species: Sus scrofa
Database: Gene Ontology annotations
Description: Any protein complex that mediates the effects of small interfering RNAs on gene expression. Most known examples contain one or more members of the Argonaute family of proteins.
Identifier: GO:0031332
Parent terms: is a ribonucleoprotein complex
Child terms with annotated genes: RISC complex (242)
Aspect: cellular component
Evidence codes: IEA electronic annotation

Genes annotated directly (1):
- SND1 (staphylococcal nuclease and tudor domain containing 1): part of, IEA

Further genes annotated to more specific terms (242):
AGO2, AGO3, DCP2, DHX9, DICER1, LIMD1, LOC106509069, MIR1, MIR1-2, MIR100, MIR101-1, MIR101-2, MIR103-1, MIR103-2, MIR105-1, MIR105-2, MIR106A, MIR106B, MIR107, MIR10A, MIR10B, MIR122, MIR124-3, MIR1249-1, MIR124A-1,
MIR124A-2, MIR1251, MIR125A, MIR125B-1, MIR125B-2, MIR126, MIR127, MIR128-1, MIR128-2, MIR129-2, MIR1296, MIR129A, MIR129B, MIR1306, MIR1307, MIR130A, MIR132, MIR133A-1, MIR133A-2, MIR133A1, MIR133B, MIR135-1, MIR135-2, MIR135B, MIR136,
MIR137, MIR138, MIR138-2, MIR1388, MIR139, MIR140, MIR141, MIR142, MIR143, MIR144, MIR145, MIR146A, MIR146B, MIR148A, MIR148B, MIR149, MIR150-2, MIR152, MIR153, MIR153-1, MIR155, MIR15A, MIR15B, MIR16-1, MIR16-2,
MIR17, MIR181A-1, MIR181A-2, MIR181B-2, MIR181C, MIR183, MIR184, MIR186, MIR187, MIR18A, MIR18B, MIR190A, MIR190B, MIR191, MIR1912, MIR192, MIR194A, MIR194B, MIR195, MIR196A-1, MIR196A-2, MIR196A1, MIR196B-1, MIR196B-2, MIR199A-1,
MIR199A-2, MIR199A2, MIR199B, MIR19A, MIR19B-1, MIR19B-2, MIR200B, MIR202, MIR204, MIR205, MIR206, MIR20A, MIR20B-1, MIR21, MIR210, MIR212, MIR214, MIR215, MIR216-1, MIR216-2, MIR217-1, MIR217-2, MIR218-1, MIR218-2, MIR218B,
MIR219A, MIR219A2, MIR219B, MIR22, MIR221, MIR222, MIR223, MIR224, MIR23A, MIR23B, MIR24-1, MIR24-2, MIR25, MIR26A, MIR26B, MIR27A, MIR27B, MIR296, MIR299, MIR29A, MIR29B-1, MIR29B-2, MIR29C, MIR30A, MIR30B,
MIR30C-1, MIR30C-2, MIR30D, MIR30E, MIR32, MIR320, MIR323, MIR323A, MIR324, MIR326, MIR328, MIR330, MIR331, MIR335, MIR338, MIR339-1, MIR33B, MIR342, MIR345-1, MIR345-2, MIR361, MIR365-1, MIR365-2, MIR365A, MIR369,
MIR370, MIR375, MIR381, MIR382, MIR383, MIR423, MIR424, MIR425, MIR431, MIR450A, MIR450B, MIR450C, MIR452, MIR454, MIR455, MIR484, MIR486-2, MIR487B, MIR488, MIR489, MIR490-1, MIR491, MIR494, MIR497, MIR499,
MIR500, MIR503, MIR504, MIR505, MIR542, MIR544A, MIR551A, MIR582, MIR592, MIR615, MIR628, MIR671, MIR676-1, MIR676-2, MIR7-1, MIR7-2, MIR744, MIR761, MIR874, MIR876, MIR9-1, MIR9-2, MIR9-3, MIR92A-1, MIR92A-2,
MIR96, MIR98, MIR99A, MIR99B, MIRLET7A-1, MIRLET7A-2, MIRLET7C, MIRLET7D, MIRLET7E, MIRLET7F-1, MIRLET7F-2, MIRLET7G, MIRLET7I, PRKRA, TARBP2, TNRC6A, XPO5
